# AR (androgen receptor) (part 4 of 5)

Organism: Homo sapiens
Source: TFLink, small- and large-scale evidence

Targets, continued:
CPXM1, FNBP1L, CISD1, SPATA9, SLC3A2, CRIPAK, TRAV25, NCR2, ANKRD27, ATP8B1, DRD4, SCRIB, C1QTNF5, CMTM4, PABPC1, PPP1R10, ING4, SMG7, C3orf36, DAG1, DBH, ITPR2, GFAP, NXPH3, CLPTM1,
PRSS3, PRDX4, UNC45B, IFNA4, C20orf203, PHF12, ADGRF3, MPO, CLIC4, SLC47A2, MAML2, OR11L1, ANKLE2, VPS26B, MAN2A2, NBAS, GINS1, DYNLT3, DNASE1L2, CCDC22, STK11, SPAG11A, GLIPR1, RALGAPA1, RBM25,
SEMA3D, ADARB2, PRXL2A, DLG3, CCL14, ATRX, ANKRD55, TMSB4Y, UBE2Q2, NLRX1, ZNF182, MICAL1, TSPAN33, ATXN2L, TMEM182, PLAAT4, SMIM18, COG2, TUT1, ICAM5, ABCA1, BET1, ABLIM1, PCSK9, TOB1,
FAM47E, NPHS1, EID3, RUMY4, MSS51, SMCO3, PROSER1, KAT5, KRT17, HGFAC, RWDD1, WFDC11, MRPL4, TMTC3, C5orf58, CERT1, DDX19B, KLHDC3, MOBP, TRBJ2-4, CD2AP, KCNMB3, STRBP, POGK, AMD1,
PREX1, SGCD, PIGO, FRMD6, ENY2, GARS1, PRELP, ZNF835, IK, RNASE11, SAC3D1, ETV5, SOAT1, LOC114841037, UTS2R, NBEA, SCGB3A1, CATSPERH, TGFB1, IL36B, RXRG, SAR1B, WBP4, ITPRID1, TRAJ53,
WRNIP1, TANC2, NTRK3, TMPRSS9, OR4K1, EXOSC5, KAT6A, GFPT1, ENOSF1, EFNA4, TEX28, KCNB1, MRPL55, CCT7, FAM234A, LONRF2, PLA2G3, FUT9, ECT2L, DUS2, FMO5, FOXK2, SOFU1, SPICE1, UGCG,
POLR3E, PPP1R3F, LDAH, SLC25A13, OR8B2, LY6K, PRSS57, EAPP, CC2D1A, TUBAL3, CTRL, CCDC25, FAM228B, FABP12, MBLAC2, THYN1, SLC16A13, RAI2, ZNF772, SGF29, IP6K3, TMEM263, CFAP61, WDR88, PRLH,
LBH, PRRT1, PPP3CB, PPCS, MAOA, YIPF5, SCEL, SCN1B, SDHAF3, POMK, CDIP1, PIAS2, NOD2, PPP1R3G, LRTM1, SLC20A1, CAMK1G, SLC35B1, TAF12, GET3, ZNF410, PKD1, KHDC1L, TRPV4, B2M,
SPESP1, IQANK1, L3MBTL2, LINGO3, TERF2IP, ASAP2, TIMP3, IQCF1, FASTK, EEIG2, CIB4, HDHD5, HS6ST3, TIGD5, GUCY1A1, PCDH15, CEBPA, PNPLA2, PEX16, PGM3, RECK, ACOD1, HIF1A, RAB11B, ASB10,
PSG7, AP4E1, CHD4, TZMP1, SPSB1, RIPPLY3, ANKHD1-EIF4EBP3, IDO1, TNS1, C7, RPS10-NUDT3, GPSM2, ZAP70, ALKAL2, DDX18, SPRED3, HLA-B, ZNF431, WHAMM, FDXR, BICDL2, ARL2-SNX15, FTL, DOK1, METAP1,
ERMP1, SFTA2, LRPPRC, TMEM108, RPE, SSR1, FKSG59, JDP2, SKIC3, SLC25A4, HJV, CERCAM, MEGF10, OR10G3, PHETA1, GOLM2, G2E3, APOD, DUSP16, RASAL3, PAIP1, RHEB, HAUS4, STPG3, MCOLN3,
ACCSL, ADGRA2, TMEM151A, IBSP, ETFA, RUNX2, MC3R, TUBB1, PRKCH, UCMA, CASP10, FCHO1, CD93, BOLA1, DHTKD1, NAA20, WDR86, TRAV41, LEF1, LHFPL6, KAT2B, CREB3L1, SLC8A1, ATP10D, EDN2,
C6orf47, CDC42, CAPN1, AKR1D1, THNSL1, ITGA3, FSCN1, NR5A1, MON1A, ZFYVE19, NDUFB9, C6orf136, AKAP13, CLN6, ASMTL, PLA2G7, TAP2, DTYMK, UGGT2, CEP162, GPAT3, CCT4, SPATA33, C3, PCNX3,
SLC18A2, CANT1, CPAP, PIK3R1, NAGA, MADCAM1, RNASE4, MMADHC, NOSIP, ITIH1, ALB, SIK1, ANKRD20A2P, SLC38A5, MTFP1, FBXW7, EFR3B, GSTCD, CSF1, FASLG, SOWAHA, TSPAN5, GRIPAP1, ABT1, ZBTB9,
COPA, IER5L, SHISA6, ZNF530, BLOC1S3, HTR3B, C6, GIMAP1, CORO6, DHCR7, SIGLEC15, SMNDC1, ZNF311, LYSMD2, TSPYL2, DMRT3, SYN1, IQCC, LCN9, DPY30, LRP1B, GRM8, SEMA5B, CDK9, FABP7,
TTC28, GAD1, ITGA10, CDR2, GASK1A, SGPP2, SLCO2A1, NKIRAS2, IL15, SLC34A2, TCTN1, EPB41L3, CCDC172, SDCBP2, RASSF10, SACK1C, MTMR12, SLC44A1, GABPB1, APOBEC3A, PCDH11Y, WDR73, COL4A6, DBNDD2, FASN,
UCN2, SLC12A8, GCH1, PSMC6, PROCA1, GJB5, OR9Q1, ZBED10P, TMEM17, WWC3, UQCRFS1, DPRX, EHBP1, RBL1, GPKOW, ZBTB45, FAM174B, CMTM1, NOC2L, NPAT, ITGB4, TGOLN2, SORCS2, YTHDC2, FBXO6,
C2orf69, IGHA2, SRPX2, USE1, SLC17A9, ENG, SLIT2, MIS18A, NEMF, ERVMER34-1, CHCHD3, RTN1, ZNF551, ERG28, HRH1, BAALC, HAO2, AKAP11, PRR32, LNPEP, NFYC, RAD9B, EIF4E2, CORIN, PRR15,
UNC5CL, GLB1L, RCSD1, PPM1G, KDM1B, INKA1, KCNS1, PBK, RNASE12, SPATA24, AMMECR1L, HELQ, TMC7, MEGF6, SLC11A2, ALDH2, FMC1, GRAMD1B, CCDC28A, FBXO27, SEPTIN9, SMO, SALL3, GPATCH3, CCN3,
STRAP, NTAQ1, TRAJ49, PRDM15, CTLA4, ANKRD22, FSTL4, SLC35F6, TST, YEATS2, ARRDC1, CREB3L4, NCF4, GCC2, CALY, UBR5, DEFB133, SMPD4, SLC68A1, HSPE1-MOB4, MYPOP, BBS9, DCAF12, TBC1D24, SNTN,
TTC9, RANBP2, LRRC2, MUCL3, ADAR, TERT, NOVA1, KRTAP13-2, RAB1B, TMCC1, KAT7, CFAP100, SPTY2D1, SERPINB7, RPS25, TOE1, ZNF678, TMA7, ME2, ZNF138, CLEC2B, AP3S1, TPST1, SNAP91, DCAF12L1,
ADAM10, CLDND1, SUN5, FLVCR1, RPL10L, IL38, TMF1, ENPP2, ZNF136, SPEN, ING3, CSRP2, NEUROG3, DRC12, RXFP3, HSP90AA1, B3GNT6, MBOAT1, PTGIS, MRPL13, NPHP4, SYTL2, PRR22, MAGI3, LMNTD1,
ARL11, MRAP, CCN2, CCDC92, HGH1, DIABLO, FOXK1, SAAL1, TM7SF3, CES2, BARX2, PIGV, ZSCAN16, ZNF254, RAPSN, MID1IP1, STRADB, ZNF30, PSMB2, SIGLEC14, RPS17, SNX9, LAMP5, ERGIC1, FGGY,
TPD52L2, TCEA2, ACYP1, PTPN12, EID2B, EIF3H, PTPRC, TIMP2, CCDC17, INF2, TBX22, CLSTN3, SATL1, PYM1, MCL1, SLC40A1, ECSCR, DAP3, RASAL2, LIG4, SMARCB1, TMEM131L, FAM95C, COQ3, AZU1,
GPRC6A, HSD17B6, ARHGAP18, FYRD1, MYH3, CAMK2A, LY6G6E, TRAPPC11, ARHGAP21, ANO1, SERPINA2, ADCY1, ANKFN1, GAS1, ECM1, ADAM11, PCDHGA9, CSTF2T, UNC5C, CLN5, TEP1, SH3TC1, B4GALNT4, SLC25A1, KIF14,
ETV6, ABR, MACROD1, RPA4, RBMXL1, SLC22A10, ZFP91, MLF1, IGFL4, SLC11A1, EIF4EBP2, LSM7, MXRA7, SETBP1, ZNF597, MT-ND4L, KANK4, GGCX, NLGN4Y, UBE2D1, DUSP18, GPX5, EEF1E1, IPCEF1, PPM1K,
GPIHBP1, KCNT1, PDCD10, KLHDC10, ZEB1, KLHL41, RADX, DNAJB12, UMODL1, ACAN, ZDHHC17, CIT, F5, LRRC43, SLC27A1, PARP10, SRSF12, NBPF9, RAP2A, CEP15, OR2A5, NUP37, ADH7, PTPRN, MRPL11,
KIAA1755, CHRD, NT5C3A, UBAP1, OCEL1, BCAT1, UBOX5, RNF19B, KRABD2, CCDC140, ZP1, CXCL9, STOML2, SPAAR, COXFA4L3, LY6G5B, ALPK1, KLF2, TRBJ1-5, NDUFA11, PATE3, DNAJA3, LDHA, CLDN8, PMCH,
SPARC, IGKJ4, MMP7, CLUL1, VNN3P, MTFR1, E2F3, NPY1R, NMUR1, BSND, TMEM50B, ZNRF4, SULT1E1, TGFB2, BHLHE40, TNFSF18, CCDC97, RUSC1, RGS3, TMEM126A, SERPINB6, BTNL9, PARD6B, VPREB3, CHRNB4,
GRK5, CYP51A1, RRP7A, SIGLEC6, IKZF4, FTMT, PSMB10, BBS10, OPLAH, SEC62, AOC2, B3GAT2, TPM4, CLCN3, CD200R1L, NRSN2, TMEM185B, PLEKHM1, MUC5AC, AGGF1, H2AC1, ZNF547, CGB3, UCHL1, MAP3K15,
TMEM266, LMX1B, DIS3L2, ZNF527, SEH1L, PDK4, GLIS2, PSRC1, VIRMA, ZC3H12C, CHRNG, FSD1, KCNK5, ARHGEF6, SPNS3, RS1, ZMAT1, FBXO43, RTKN2, RPL3L, ST3GAL5, NELFCD, COL5A2, RIC3, HES7,
LY6E, MRM3, EEF1AKMT1, LINGO2, CST3, PTPN18, BPIFB2, TRPS1, CST5, ROPN1L, SI, DNA2, MAP3K12, ELF1, B3GNT3, NOP10, TMEM273, RGPD3, ATP8A2, DIAPH2, TRIM44, ARMH3, GTF2H3, YIPF2, ALCAM,
TEX14, SLC39A6, ALAS1, OTULINL, RSL24D1, MKRN2, PCSK4, TMOD1, WHRN, LCP1, MRPS6, PTMA, SMIM14, HOXC6, RNF4, SEPHS2, ABHD13, LRRC8C, MAGEE1, ZSCAN32, SLC5A11, CNIH1, SLC14A1, GUCY1B1, JMJD1C,
EIF3CL, H2AC4, ARID1B, TDP2, FAM43B, GPR153, NR1H3, KLHL4, GAMT, S100PBP, ENOX2, C1orf53, SIRPA, BOD1, EEF1A1, ZNF133, NCAPH, DPY19L4, P3H1, ZNF48, SYNJ2BP-COX16, PDX1, ARHGEF12, CDA, SLC7A6,
BLM, EFNB2, NDUFB8, TRIM47, CEP72, PHF19, XAGE3, BBS7, ZNF880, PARP14, BICD2, OR10H1, DCLK1, IL2RB, NEBL, GTF2I, MRPS16, TSSK2, PHLDA1, STX4, SOWAHB, BDNF, NANOGNB, MED20, SLC26A2,
RIT1, ZNF727, UPB1, GABRR2, MATN1, ZNF283, CYTL1, VPS33A, PSMD5, SLC25A51, STAU2, LIX1L, ZNF18, ZAR1, DPH5, POMT1, GAPDHS, ATP8A1, IPO4, HNRNPLL, HYPK, SATB2, KRTAP20-2, LHPP, NUBP2,
CIMAP1D, RPUSD2, MRPL53, COQ10B, HDGFL1, KLC4, JCAD, DGAT1, PRPF4, ENTPD1, KDM6A, MDH1B, S1PR3, IDH2, SF3B3, LTAP1, TNFAIP2, CIAPIN1, PDCD4, IFT27, CADPS2, PDAP1, EBF4, THEMIS2, DAP,
P3R3URF, PTPRO, MYO1D, PRR34, PKNOX1, VPS28, ABHD14A-ACY1, DDI2, ARMC8, CDC37, CDKN2AIP, VPS35, PHLDB2, PLAAT5, IL4R, TRIOBP, ATP11A, PXN, IPO11, KRTAP4-9, TTC5, RRP1B, MEMO1, BMP5, KBTBD7,
TMEM229A, TUBGCP4, BCL2L15, CENPL, RNF125, IDI1, OLIG3, LTBR, MYL4, HIGD2B, PGP, GLI1, TMEM51, PANK4, AVP, FBXO44, ACAA1, TPI1, EPC1, ZNF354A, BATF2, UPK2, KSR1, DDX60L, FAM133B,
BCAP29, ABHD2, UBE2J2, SERPINE3, TMPO, ELOVL3, RTRAF, ABCB6, DNAAF4, LCE3E, C5orf15, GSTA3, MBD6, DYRK2, EVI2A, CLK2, CAAP1, SF3A3, ANKRD24, ATG4B, MPV17, TRAV23DV6, VPS9D1, C6orf62, HK1,
NOXA1, TARBP2, ZNF783, LRRC75A, HYAL3, CHL1, ATP1B4, PLXNB1, GOLM1, PPP2R1B, CHST12, MACC1, KDELR2, C3orf52, CD300H, FAM169A, PGA4, RCHY1, USP53, ANO8, ZHX1, HOXB1, BRME1, NAA50, TMED6,
ID4, VSTM5, AADAT, ZNF738, EAF1, NCAM1, PHKA2, NACC2, ADAMTSL3, SMARCAD1, TMSB15B, HIVEP1, MEIOB, CENPT, UPK1A, ZNF229, MEGF11, GSG1, FGF23, ZNF112, TRPM6, ZNF652, SCNN1D, KCTD19, MRPL27,
CYB561D2, DPYSL3, LRIG1, VPS13C, CERKL, TRAJ59, RORB, STK11IP, MSMB, ITGAD, BCL6, CCDC8, PTGS1, MT-ND4, ATAD5, PLPPR1, NFXL1, PDGFC, SSU72, AIM2, TAFA2, MTURN, GALR3, RAD51B, RLBP1,
MTMR4, TOPORS, ARHGEF25, ASB9, MEIG1, CUTA, SPRR2G, CNBP, FAM133A, CD274, ACD, SCAF1, SCN3B, HADHA, QKI, CYB5A, GBP6, INO80B-WBP1, RAB3GAP1, PIK3C2G, ADAM28, IDUA, DNASE2, ZDHHC18, GEM,
LRRTM2, FBXO48, LPCAT1, CHMP4B, GNAS, CHGB, SACM1L, RUFY2, DKFZp434P228, EPCIP, NUDT16L1, SMIM31, TMEM176B, GNG5, ALDH1L2, CCL28, TSEN2, FAM117B, IGFL2, CUL3, TRIB2, GCKR, CCDC54, FOLH1, GDF15,
ALDH9A1, SORBS2, SMURF2, ANKZF1, ACTL6A, FILIP1, B9D1, CCNO, OR8B3, LORICRIN, NOL7, DMWD, IFI27, MYL6B, THAP9, ATF1, GTPBP8, SRSF1, ADAMTSL2, RORA, COL10A1, GLIPR1L1, ECSIT, MRPS7, SKI,
TUBB4B, GSR, AP1S1, PGLYRP3, ZNF512, GAB3, UACA, SMIM21, MAPK8, C22orf39, CYS1, UQCR11, TMEM232, SYT13, CAPRIN2, USP43, EXPH5, PSMA7, RUNDC3A, OR14I1, DCST2, PRTN3, GLB1L3, MCHR2, BAMBI,
GORASP2, CPLX4, KIT, RBM15, ATXN7L2, GALNT4, C2orf15, SRP9, PGAM2, COBL, ESCO2, SYCE1L, POLE2, PDK1, MRM1, ATP13A5, CORO1C, SAXO6, HBQ1, GCHFR, DET1, RBM4B, APEX2, PEX12, CPAMD8,
ERG, LDLRAD1, AMPH, JAK2, SENP7, PLEK2, SLC12A6, CIMAP3, PID1, GPRC5D, ZNF579, SUFU, ZNF526, MTCH1, GJB1, RFT1, TEX50, CHUK, NUP54, SAPCD1, ZFP1, ESD, DAO, HCN2, COL14A1,
ADH5, MTHFD2, P2RX7, SETMAR, NCK1, MCF2, EXD3, VOPP1, C4orf54, C12orf43, NEIL1, C10orf62, NRN1L, CDC42BPG, BRIP1, ALDH3A1, MRPS23, CCL4, AKR1C4, CDCA7L, TKFC, FGF4, IZUMO3, KCND2, SWI5,
CDK6, IGLV5-37, F3, DIXDC1, TRAV4, MTARC2, RAE1, TLL1, DBNL, HCFC1R1, DNAH3, PNLIP, OR6Q1, CEP95, POU6F2, OR10J5, FBXW4, FAT3, C2orf66, SLC38A9, SFTA3, WDR4, GREB1L, MRE11, LGALS7,
PRRC1, ZNF391, PRPF39, NWD1, LSM14B, HBA1, IGFALS, BMP2, LSM4, SLC35A2, CD2BP2, PYCR3, GABRA3, CEP126, GRAMD4, FAM78B, SYAP1, ZNF200, WFDC10B, PCYT2, IGKV6D-41, PLEKHG7, MS4A2, REX1BD, MTX2,
NACC1, DCDC2C, ZNF616, FLYWCH2, IKZF5, EWSR1, SENP6, PHTF2, LETM1, CADM4, FGD2, ABCA13, ZNF280B, TMEM45A, TBX1, ARGFX, ESR2, TRIB3, FAM234B, PJVK, CYP26C1, EAF2, CNDP2, TENT4B, FBXO46,
TGFBR3L, OR6C1, SRD5A2, CRYBB1, PTPRCAP, ECH1, ZNF584, KRT6C, CCDC194, ZNF483, ZNF155, FANCD2OS, AADACL4, ZNF486, IGLV2-8, MBNL2, SIX2, EPSTI1, CHM, NBEAL1, STK16, DTHD1, SLC35D3, GH1, MAGT1,
SFRP1, RIOK1, ISCA1, CRTAP, RABGGTB, R3HCC1, PDLIM4, LRRFIP1, CDC16, MLLT10, CRNKL1, DCBLD2, PRSS16, RASGEF1B, SAT2, PDZK1IP1, RFXANK, ARGLU1, ZNF587B, ANKIB1, IL23R, RPS6KC1, LIMA1, PPP1R3D, SERTAD2,
ANKRD20A8P, LDB2, ANKRD36C, NDUFA3, IL12B, PLAAT2, COL16A1, C6orf52, OR10P1, CRISPLD1, SAPCD2, MSI1, ELAC2, SARM1, EEF2K, OR52K1, GPR158, KCNIP2, SHC2, ITGA1, ANKRD17, PALS2, RAB40C, SMLR1, PLN,
GJA9, CCNY, ECEL1, MTHFR, CALB2, SH3BP5, HOMER2, ABCD1, RBM28, MDFIC, LRP8, KCTD4, COPG2, SH3KBP1, TGM7, TEX26, TXNRD3, GRIN2A, DYRK3, PCDHGA1, NPW, ARHGAP28, AKR1A1, SNRPD1, TRBV4-1,
MUCL1, SELENOO, NTHL1, OFCC1, C1QBP, KCNJ15, OR5F1, KLF5, CARINH, SOWAHD, SLC26A4, TRIM48, GRPR, TEF, MLPH, EEIG1, LIMS3, RNH1, TMEM86A, RTP3, CCDC177, MLIP, HSD17B10, PSMB5, PHF21A,
TNFAIP3, A4GALT, GABARAPL2, SNRPD3, GPR137C, HEXB, ZKSCAN2, GDE1, ZNF709, TAB1, IL17B, TP53INP1, SLCO6A1, PABPC4L, STEAP1B, FSTL3, ATP4A, DGKQ, LMBRD1, PARP15, COG3, DNMT3A, SYNDIG1, TRIM69, NR6A1,
CYSRT1, TMEM212, SLC9B1, CRACR2B, PTGS2, SMTN, CYTH4, RPA1, ZNF565, PRRG4, CENPP, USP33, ZNF774, SFXN5, FRRS1, MFSD6, IFI44, SYT3, PRDX1, PPP1R3E, NIPAL2, FXYD6, PCNX4, ABCG4, ASTN1,
TMEM116, ADAMTS3, DEF6, USP16, USP15, SYNGR1, LATS1, SUZ12, LAIR1, PANX2, MAGI2, KLHL12, CCDC136, TBX21, SLC22A3, CSNK1E, OAF, IL6, IL18R1, SPHK1, CECR2, CUL7, PDZD8, RYR3, MYCBP,
JPH2, THG1L, PLEKHB1, AMPD2, ADAMTS5, HTR1E, RBBP8, TRIM54, C8G, DZIP3, SH2D5, NXN, PLP1, MZB1, KLHL35, CNTRL, ADAM23, TIMM44, UNC5A, HPS3, KLHL20, OBP2B, NPIPB4, C1orf174, CT55,
DDX39A, TRBV11-3, IGLV8-61, TLR9, SLC35E3, PIGP, SYNGR2, ZNF701, GNAT3, FLI1, ARHGAP36, ASGR1, SALL1, CIRBP, ALDH3B2, TRIP4, FAHD2B, RHOBTB2, H2BC15, UGT2B7, GPR160, ITGAX, KRTAP1-5, ZNF613, SLC16A4,
METTL21A, ARRB1, HPDL, POLR2D, PLRG1, ACP4, FOXQ1, TBC1D22B, MSMO1, HENMT1, GRTP1, FAABTP, SAMD4A, TFEC, ZACN, MRPS11, ALPK2, UMPS, OOSP2, SEMG1, KDM8, PI15, QTRT1, MAGEA12, TMCO6,
MYO6, CSK, TDP1, MAGEB18, JAK1, FOXC2, CCNA1, MRPL45, LLGL2, C14orf132, GOLGA7B, MREG, SLC66A2, FBP1, GRPEL2, TAFAZZIN, PCDH20, SAGE1, SLC38A6, CYP2F1, TRBJ2-2P, KIFAP3, PRKD1, MFSD1, FAM237B,
C19orf47, FUT8, CARMIL3, GATB, GPT2, NKX2-1, IGHV3-38, LIMD2, MTRF1L, CLPP, MPDU1, OR6C65, NDRG2, SH2D3C, LHFPL2, CFAP144, MCTS1, KIAA0930, TIPRL, SGIP1, MC4R, CLCA1, NTN3, SCN9A, CNOT9,
GLT8D1, GDF6, SLC39A10, SLCO3A1, SLC6A3, BAG3, CPNE6, PPP1R15B, FCRL5, ZCCHC7, NPAP1, ZNF426, DIPK1B, ADH1B, TRAPPC3, SYCP2, NRIP3, ARPC2, PLPPR5, PMM2, ZNF24, WDR37, PTPA, ETNK1, ARHGAP22,
KATNBL1, ATP6V0B, OR2AG2, CCDC74A, PPP1R13B, SASH1, PCED1A, NSG2, CYP11B1, C1S, ZNG1B, ATAD3A, PRKCG, PRMT2IP, NFE2L3, MAFK, C15orf40, PRAC2, SLC39A14, IFNAR2, HTR4, SMPD2, DNAJC6, SEC61B, DHX9,
OR2M4, ARPC5, NKX2-8, CAST, CFD, MICALL2, CTDP1, FUS, SLC67A1, MICOS10, ZNF502, ARMCX3, PSMA5, THAP12, DOCK9, GPAT4, CSNK2A1, ATIC, ZNF23, MAK, ADGRB3, SMIM43, PCID2, ZNF418, GRM4,
SPATA2L, IGLJ2, KRT36, TENT5B, SIPA1, PTN, POU4F2, PRDX3, RPS11, EFHB, ATG16L1, DENND2A, SETD7, PLK2, CAMK4, ELOA2, NOS3, FAM163B, SNX22, HAL, MGAM2, EMC3, SH3D19, BIK, EML6,
NANOS1, AGXT2, ALG13, GFY, CHRNA2, RELL2, EML5, NUP107, FZR1, KDELR3, FOXP1, USP28, SLC22A9, ZNF250, ARMC5, PPOX, SVEP1, SLC19A2, C9orf72, NARF, CCDC184, CYP3A5, ZNF107, VWA3B, C5orf67,
SPPL2B, KRT15, KLHL36, ELMO1, RAB29, ST3GAL3, LXN, MUC3A, TRABD2A, PLCH1, CAPN6, PTCRA, RANGRF, TDO2, LRRC72, CPM, ATP1B1, POU3F1, ZSCAN31, P3H4, HEBP1, CLPSL1, PGPEP1L, DRC3, TPH2,
TTC29, B3GALT2, ALDH1A2, CD8B, CCDC68, PNCK, TMC4, YIPF6, UBXN2A, ERO1B, NCR3LG1, BZW2, SNX17, SLC27A6, AKAP6, ANO3, CFAP44, RAB31, POLR1E, MCM8, PIH1D2, MAMDC4, ATG4C, SLC7A7, HLA-DMA,
RASSF2, FOSB, ATP1B3, DNAH10, CCDC39, FHDC1, STON2, COMMD8, KRT26, TMPRSS3, GPR183, LCE1B, HEPACAM, OR5M9, ACBD3, SLC35C1, GPR35, TNFAIP1, TULP2, NLRP11, HMGCR, DERL1, MITF, LRRC17, TXLNG,
RELA, APAF1, SPECC1, PPP4R4, RBKS, C2CD5, C5AR1, PENK, PDCD5, ARID5A, RBFOX3, FES, ARMH2, FAM227A, PHKB, LHX4, CCDC12, PCDHGA4, ZIC3, MANBA, ZNF462, TENT5D, ADM2, TLR5, BRPF3,
MC5R, USH1G, KRTAP10-5, RAP1B, INTS1, IMMT, CFHR1, KRABD4, CD3E, C9orf40, USH1C, SPACA4, RETNLB, SPOUT1, MAP4K3, CPNE1, KLHL28, PAK1, ZNF763, TXNDC16, IDH3B, RCN3, SWSAP1, PLA2G4B, RNF113B,
TMEM184B, CD74, RBM12, CLDN1, CBFA2T2, LACRT, BPNT2, FBXW10B, FGD4, TREH, A2ML1, AP5M1, SLC9A6, PLIN2, FIMP1, CEP170B, TBCB, TRDJ1, ZCWPW1, MAPT, RIMS2, CD4, MED10, DECR2, PKN1,
ZNF223, CDO1, LMO7, WDR6, DNAAF5, MON2, TRAV20, ZNF214, TIAM2, FGF8, ASF1A, SMARCD1, CST1, NAMPT, BLCAP, FLNC, KNG1, NXPH4, CCZ1, MYLIP, SGCA, RFPL3, NUCKS1, BPNT1, FFAR4,
HOXA7, DDX55, ZNF556, CEP89, NUBP1, SLC16A10, ZSCAN5C, LAMC1, CCL2, CDKL1, CLK1, ATP6V1C1, DEDD, SETD4, ZHX1-C8orf76, DCTN5, IL1RAPL2, GOLGA7, GPAA1, PYGB, VPS35L, FAM9C, SPATA31F3, HILPDA, CLINT1,
RPAP2, GPC4, C8orf58, COX5B, CHST11, MUL1, CAMLG, ZNF865, NKX6-3, HSDL2, ARL5B, GCNT7, ZNF433, RAB5C, GDAP1L1, GLRX, PCOLCE2, TESC, PACRGL, ACTL10, KRTAP4-12, TSR2, WFDC12, B4GALT5, AOC3,
FAM43A, AFF2, HOXC11, DEFB129, SEC24A, ARL14EPL, TRAF3IP2, SOHLH2, FXN, CCDC107, TMT1A, WDPCP, NOTO, ATXN7L3, FN3KRP, SGSH, ZSCAN29, CD79B, TRAJ9, NELFA, KCNK15, MCC, RPL7L1, PPP1CB, NPPA,
ZNF232, HOXD8, SNX13, CYB5R2, KRT37, FAM174C, SLC16A6, ABCB5, PTHLH, RABL2B, RPS12, ANAPC13, BCL2L10, GRM6, SPATA20, ZNF44, HAPLN3, C1orf159, CYP2C19, MARCHF5, MGA, POU4F1, GIMAP8, PLCB2, SLC2A7,
ATP6V0D2, CHMP5, TRBJ2-3, KLC1, OTOP1, DDOST, PYROXD2, OR1S1, PRICKLE3, FAM53B, SLC16A2, SFSWAP, CNTN5, ARFGAP3, CCER2, ABRAXAS2, SRSF6, ZNF830, CCDC63, SVOP, SPPL3, HIRA, EMC9, SFRP4, OCIAD1,
POF1B, GNPDA2, POLR3K, NEURL1, AGO2, MRPL14, GSTM5, TRIM66, CTNNBL1, ALYREF, SYCE1, TEDC2, BST2, SUN1, RASEF, USP20, TFAP2A, NEUROD6, KNCN, CA5B, ZNF292, LOC101059915, SPATA45, NDUFA9, TCAP,
POLR3H, TTI1, NCKAP5, TIAL1, ARX, ALDOA, CHRNB3, GDPD5, ITM2C, ELK1, ZNF605, SACK1D, SCARA5, TRBV16, ZFP57, RHOU, ARMC6, FXR2, CYB5D1, PTK2B, MSRB1, CEP128, CD1E, PGK1, ZSCAN5A,
BRD1, ABTB1, TMUB2, NHSL3, MXRA5, GSTO1, APPL2, NDUFA8, POMC, MICOS10-NBL1, MRPL3, MTSS2, DCN, PDZD7, COPB2, EIF3I, FEN1, B9D2, RPS14, MTNR1B, SRR, EPAS1, TSNAX-DISC1, PCDHA5, SNRPA,
ERBB3, CST2, MIPOL1, SPRYD3, TAGLN, C7orf33, ACBD6, TRAF7, OBP2A, SELENOK, SMN1, OTX1, PRAM1, PPA2, TCF23, SDHAF2, TXNL1, PANK2, NUP210, CNNM2, ZP2, ZBBX, RBBP4, S100A2, SUMO1,
LYPLAL1, FKRP, MRPS34, PDE4C, APELA, ZNF573, TOMM34, SNAP47, ZNF517, NUFIP2, GHRHR, POU3F4, MMP24OS, DMBX1, SAMSN1, TRGJ1, FBXO5, FZD5, FOXJ2, TTC27, S1PR4, CLXN, ZNF607, OR9A2, COL15A1,
GCNT3, ADAM9, MPP2, TNFRSF1B, RANBP3L, FITM1, STYK1, RIT2, SERPINB1, TMEM233, MYBBP1A, CXCL12, SRSF10, PNPLA7, CPS1, PIERCE1, POC1B, AUNIP, UQCC1, HDHD2, FOXA2, ZNF785, AMY2A, ZBTB17, ATR,
RNF207, DYNLT5, KDELR1, NBL1, R3HDML, DNAJC14, CEP55, OR51F2, ELAVL3, LRP5, ARMCX5, C3orf86P, KCTD7, ARPIN, RMI2, KRTAP5-9, AARSD1, GMFG, TTYH2, PKIA, VIL1, ELF2, DNM2, LRATD1, VAT1L,
EVA1C, PRR11, TAS2R42, LRRC53, USP9Y, MRGPRG, CCL18, MORC4, CD209, CCR7, LAGE3, BTBD7, RNF208, SFXN4, FLG, ATE1, FRMPD4, PPP1R21, DMAP1, IL13RA1, CDH18, KLHL22, PIN4, PGAM1, MAP3K21,
LOC100505841, SCGB1A1, ZNF736, RARRES1, IGHV3-23, LCN2, DUSP28, IL18, ZNF519, TMEM187, PFKL, ABCB8, LENEP, ALKAL1, CD19, PARG, FILIP1L, BPIFA1, EIF2B4, DRD3, PSMD9, ANKRD18B, NFE2L2, FBXL22, MMRN2,
NECAP2, METAP2, GNAI2, NLE1, DCK, EFHC1, ARHGAP44, SMS, SDHAF1, SLC66A1, VAMP4, ASIC4, HIPK3, TTC23L, FSIP2, PKLR, LCN6, HEATR5B, LYPD6B, PARL, KRIT1, GABRR1, SLC9B2, LIMK2, FBXW12,
IGF1, SPART, KRTDAP, HSD17B7, EFTUD2, ARHGAP45, TLX1, ZNF396, DIO1, AASDHPPT, ZIC4, KLHDC7B, GNB1L, TOX, EHBP1L1, GALNT10, ZNF646, ECHS1, MORC1, EPHB4, PDZD11, S100A14, AHSA2P, NEU3, MTERF4,
MIOS, RPL35, TEX53, SERINC4, MYADML2, CTSD, FOLR3, SLC38A2, CDH7, HACD4, PSMC2, IRF3, LSG1, H2AZ1, PMAIP1, KRT74, TCTN3, DEFB118, ZNF66, PAX4, JAG1, REXO2, LDLRAP1, APOBEC4, MYOM2,
HOXB7, TRBJ1-2, TRAPPC8, KANSL1L, SALL2, DEFB132, ZBTB2, ARL4C, TRMT1, MASTL, AANAT, FREM2, SPATA18, KRT4, ZNF778, BBS1, HLA-DQA1, BARD1, GFUS, EVPLL, CTHRC1, GLMN, DLAT, ENAM, RPH3A,
MT1F, DNAAF6, CHRNA4, ENTREP1, TPGS2, IGHV1OR21-1, LIG3, TYR, OR5B2, ABHD5, EVI2B, RNF11, VSNL1, NUPR2, ZFP69, CSF1R, RAB7A, DEFB126, SLC12A7, UFL1, SKOR1, MAN1C1, ZNF614, TMEM258, ATL2,
ZNF479, HSPB2, FAM124A, FLNA, TKTL1, AOPEP, INSYN2A, ZNF253, COL4A4, WLS, SDE2, ERFE, SDC3, MANSC1, MCCC1, DCUN1D2, FASTKD4, EPOR, LSM5, DCAF5, KRT1, RBM11, RPS4Y1, IKZF2, MIEN1,
GLP1R, DYRK1B, LUC7L, SPINT1, COMMD9, RAPGEF6, ZSCAN18, LRRC31, CEBPZ, WIPF2, CPA5, METTL26, RBMX2, DYNC2LI1, POGZ, LOXL2, PPHLN1, BMX, BORA, ATP5F1A, TIPIN, TYW5, FMO4, RALGAPA2, RPL39,
AADACL3, SEMA3G, RANBP9, PLXNA4, PLEKHM3, HOOK2, GJC1, MRC2, SFTPA1, INPP4A, H3-3A, IGF2BP1, TMEM18, AOX1, LTBP2, ZMYND15, SLC34A1, KRTAP9-3, SERPINB8, COX8C, ZNF546, BORCS6, FIG4, GPATCH2, PKMYT1,
ZNF668, ZNF480, INMT, INSC, SAMM50, SERTAD1, TSPAN15, EDDM13, PKD1L1-AS1, CACNG2, LAMC2, RCN2, JAKMIP3, MEOX2, KAZALD1, IARS2, P4HB, TRAPPC4, SLC7A8, CFAP96, ZNF2, BAP18, UHMK1, PORCN, SLC15A1,
NEUROG2, PSMB4, DCANP1, PSMD12, TMEM200C, MPP3, ARL16, LHCGR, FGA, C4orf33, ZFYVE28, ATP6AP2, ZNF844, VARS1, FJX1, GNAT1, DCAF4L1, WDR54, NSUN2, FADS6, SEC23IP, CFAP58, EIF2B2, MICAL2, STOX1,
NTN4, YES1, MRPS33, DSCC1, PCP4L1, ARL3, DGKZ, NMT2, KLHL9, ADCY4, CAPS2, ADGRV1, HOXC13, LRRK2, CHCHD6, DCDC2, CSTF3, B3GNT8, HS6ST1, SLC29A4, SCNN1A, GPX7, APOF, APPL1, RTF1,
JOSD1, CRIPTO, BANK1, SPDYA, H3-7, RPS24, ATP6V1B1, ICE2, SIX5, NUDT9, OAZ1, RBSN, TPD52L3, DUSP21, PAK4, ZNF586, GALNT12, KRTAP9-4, ATP5MC3, MMP17, TEX30, GPRASP3, ZNF33B, PHF23, PTPN22,
SORCS3, HAS3, UGT2B10, SIGLEC5, SIRT2, EDDM3A, CD44, QRFP, MVD, ZNF93, CTDSP2, TRMT61A, NUDT10, CIC, ACY1, CLTRN, ZNF627, TOMM22, GOLGA8A, SFMBT1, ZNF239, ALG1, TF, HPCA, FBXO38,
CRABP1, ANKS1A, OAZ2, CACNA1I, CPA3, ALOX12B, SNRNP27, LRRC58, MDGA2, COX7C, KRT35, GABRD, CSPG5, BACE2, CSNK2A2, MGMT, SH3GLB2, TMEM248, SPACDR, TMEM243, EMC6, ERAL1, OR2I1, CCN4, UNC79,
PARD6G, RPL18A, NNMT, CERK, SLC7A1, PLSCR1, NLGN2, ZNF518B, PPFIBP2, GARIN4, DKC1, FANCC, PRKN, C14orf180, CNPY2, HPD, CALM3, SERPINE2, UGT1A7, LDHB, SH3GLB1, ZNF608, MAGEB1, ANXA7, OXTR,
OTOR, NCSTN, COMMD2, OR1F1, FN3K, ATP6AP1L, KCNIP1, RGPD4, MKI67, MAP2K7, USP1, NIT1, TLDC2, RNF5, PRPSAP1, RTL4, SKP1, CERS4, BMP1, ZNF682, NSG1, TULP3, HSPA1B, REV3L, PDE9A,
RPS20, ARMC2, SLC25A14, C1D, CACNA2D4, GGA2, ARMC3, C1orf87, MCFD2, CDC5L, TM2D3, NDUFAF2, LARP6, GCNT2, ABI1, GPHA2, IST1, MARS2, OR4D6, SPATA6, RLIG1, ABTB3, TTC36, COL6A6, EHMT2,
SPRR2A, CUL4B, PELI1, RANBP1, ACVR2A, ADAMTS14, TFE3, CST6, LRRC71, BNIPL, ZNF878, OXGR1, RBP7, HTT, C20orf204, NKX2-5, TIMM29, PLVAP, INTS12, ELOVL5, RNF139, SPINK6, TSSK3, VPS36, OR2A12,
RUNDC1, ACSM5, ELK4, MMP28, SNIP1, LBP, ITGB3, FOXG1, SH2D6, ZNF524, EVI5L, TMEM81, COX6B2, IL7R, SVIL, TMPRSS2, SIDT2, GPX2, NEDD4, TMEM126B, TBXA2R, RNF13, DPYSL2, PSTK, MUC6,
FNDC11, R3HDM4, IQCJ, RTP2, POC5, DPH7, SPINK13, PARD6A, WDR41, SMDT1, CFAP418, STAB1, RNF144B, SLC25A46, CFAP91, TMBIM1, CCDC38, NUDT2, PPIB, TMEM200A, OVOL1, MLX, RAB4B, SLC22A7, PSMF1,
RIDA, SLCO1C1, ZNF714, PADI2, ZNF615, FAM32A, SYNM, LIMCH1, ZNF324, TMEM150B, TRMT2A, LMO4, USP29, LRRC55, CALHM3, PRELID3B, PBX1, RPL13, C11orf91, CHEK2, TADA1, FGF14, SEMA4F, CHCHD10, HUS1,
TRPM4, TMEM82, ABCA10, MOB2, TOGARAM1, VPS54, RILPL1, IFT122, MTARC1, FXYD4, RPL23A, TLCD5, CCZ1B, MINAR1, ZNF773, CDC6, SPOP, PDS5A, FGF10, NDUFA2, PTCHD1, TENT2, IPMK, COBLL1, SNAI3,
CBLC, LOC102724594, ZDHHC14, OPRM1, TRIM11, UBR4, COA5, ERAP1, PAPOLG, MYEOV, MFNG, ATOSB, OR6P1, HSPG2, MPC2, SSTR3, EDARADD, CELF6, HNRNPA2B1, KRTAP1-1, RAB11FIP3, SUGCT, FUNDC1, CXCL10, MOSPD1,
SIX6, POTEB3, IL27RA, SPAG4, RSL1D1, NARS2, BROX, GUCY2D, COL5A1, DEFB131B, LAMA1, ZNF84, SLC4A2, CREG2, RNF213, TYRP1, FECH, LMOD3, PER3, CWC25, CRELD2, IRX3, IGLJ3, CCR9, ZNF76,
LCE1E, SLC5A7, ACADSB, NOX4, MAGEB3, ATP5MGL, KDM4F, CRMP1, PLPP1, SLC22A25, RPF2, AGBL3, MTCL1, CIMIP5, TSFM, NUP85, TUBA4B, WNT11, CMTM6, MORC2, CAPS, PLD1, LRFN1, ATG101, PIGU,
TMEM267, TMEM143, SLC5A3, ZNF506, HYLS1, ZNF630, ZNF600, PPP1R1C, MACROD2, SMAD7, AIMP1, MSH4, UBE2L3, SMAD9, ITGB6, ZIK1, PSD, ARHGAP17, TSPYL4, NDUFS7, CLDN5, MINDY2, LSM11, EMC8, DPP10,
JUP, KRTAP5-8, POLD3, LMNTD2, MFAP5, PELI2, SIK3, ELL, CAVIN1, SPINT4, LINC03040, CC2D1B, ZHX3, GABRA2, AGBL4, ADPRH, DDX41, PCSK2, COXFA4, VRK1, MPC1, MAL2, CEP131, GRPEL1, DCHS2,
METTL16, HSPB8, RAP1GAP2, SAFB2, KRT82, ORAI2, MYOCD, SEMA4G, PEX26, SV2B, SIRAL2, ZFP14, GLS, THOC7, TGM4, BCL2L2, FBXO10, DUSP22, NPR3, DNLZ, GRIK3, LCE3D, TAAR2, SEL1L3, THOP1,
BPI, LYRM2, DSTYK, FADS2, SLC9A7, IBTK, UBXN11, TRBV20OR9-2, LGALS3BP, MAP6D1, TRIM52, UNC13B, THUMPD2, SNX16, SIGLECL1, SSH1, PTGES, ESYT3, CD86, PICK1, OR2B2, PLEKHF1, PITPNC1, CHTF8, SGCE,
NOTCH2NLA, COL8A1, PAX8, ZNF28, COX6B1, RINL, FOXI1, TMEM229B, CCL24, GGT5, DHRS4L2, CDC25C, TMEM165, TRAV1-1, TOMM70, CETN3, EMC4, SLC38A4, F2R, C1QC, EGFLAM, ZC3H4, KCNMB4, OR4C12, IKZF3,
GAS2L2, PDHX, SNX8, LRRC8E, ATP2A3, NAXD, INS-IGF2, FOXL1, SNTB1, CDC37L1, ASCC1, IL11, TRAM2, CHMP7, NUP88, ANKS4B, RPRD1A, EPHA4, NF2, SPTB, IFRD2, ROS1, ZNF276, CTSZ, CHST13,
KRTAP4-6, NPHS2, ODAPH, GLUD2, KMO, WIF1, H4C1, EMILIN1, TRAT1, HOXA9, ST8SIA2, CSMD2, PAN3, FAM221B, DDB1, ARID3C, PCDHGB1, SNRNP48, TUBB8, TMEM272, STS, ZFTRAF1, TACSTD2, DDX10, IGLON5,
LAYN, VPS25, BARX1, RIIAD1, PXYLP1, GTPBP6, CLDN4, SMIM23, COL20A1, MIA2, KCNA3, RAET1E, NEU1, KCNG4, KGD4, HAX1, MAPKAPK5, SORBS1, TMEM191C, NKAIN1, CARD10, SLC22A15, TRAV8-6, LAIR2, STUB1,
NPM1, IRX6, WDR83OS, MIB2, KLC2, SPHK2, NR5A2, EIF2S3B, ATP12A, PWWP3B, TUBG2, ZNF100, LAMP1, MTHFD1L, PPARA, ANKRD65, RBMS3, CBFB, KRTAP3-3, PF4V1, ELF5, GUCA1C, DLX3, PKP1, PRKAR2A,
CXCR6, ENTREP2, VPS50, BEND7, NUS1, BCS1L, MYOG, WRAP53, POLR1A, DLGAP5, SH3BGRL, ITGA11, PDCL3, LSR, SELENOM, GPR45, CPLANE1, HOXB13, ZNF557, PLPP7, TP63, PCDH7, PIRT, TMSB4X, BNC2,
SHLD3, PI16, IL33, CDH15, TRIM6, AGTRAP, ZNF501, TMEM154, FAM9B, EPS8L3, NR2C1, CCNC, EXOSC6, PLAC9, CD300A, MAOB, TUBB3, NMNAT2, NPAS2, TRAV12-3, PLEKHG4, COL7A1, NAXE, PRR27, IGHV4-28,
TANC1, SLC22A31, KLHL7, TRBV23-1, TDRD7, GDF7, CSNK1D, CLEC2A, CLDN20, TMEM74B, PCDHB1, DESI2, APOBEC3H, TMEM222, DCTD, SPACA6, KYAT1, TIMP1, HELZ, CCER1, KLF12, SLC31A2, SH3GL1, TUNAR, SAA2-SAA4,
RFX8, VSIG4, ABHD8, NCOA7, GARIN2, WDR3, OR2T10, CNIH4, PAIP2, ATF7IP, LAMP2, DEFB123, GIPC1, PTCD1, RBAK, GNLY, RPL37, ANXA2R, RASSF7, MTHFD2L, SLC25A3, IL25, OGN, VRTN, TAF5,
SNRPD2, LRRK1, ROGDI, PELI3, SIRAL1, ARL8A, CDR2L, BRAT1, U2AF1, TBC1D4, STK38L, PNKP, RBCK1, SULT6B1, CUEDC1, PHF7, HSF1, AQP8, VWA5A, MT-ND2, WNT7A, MAGEB17, PDE3A, SLC44A4, KAT14,
MNAT1, SLC25A32, COPRS, FAM131A, NRXN1, LYZL2, LDHAL6B, DHRS9, ROM1, PLCB3, SELENOW, CD68, ZNF595, ZNF12, SYNPO, PBLD, KRTAP5-4, ANGPTL4, DOCK8, MTMR7, PLEKHA4, ADAMTS4, KCNH4, HVCN1, TXK,
DDX25, AFG1L, MRPL21, FAM184A, NMRAL1, LRRC69, GUCA1B, SERPINB4, ZNF227, BIN1, CLCF1, WDR24, MOB3C, SEMA4B, PGLS, UBL3, ESRRA, CENPK, EVPL, DGLUCY, MMAA, KREMEN2, RUSF1, METTL25B, LYVE1,
ENSA, NOC3L, INHBA, PRKACA, ZNF700, CDK11B, CYP11B2, SYNPO2L, ZNF334, TMEM114, ACOXL, ATP2A2, RASA1, STRA8, OTX2, KIAA0040, RUFY3, MYCL, PCDHGA8, MPPE1, PPM1F, LY6G5C, S1PR1, DMD, SPATA31G1,
ARNT, MYF5, ATPSCKMT, GPSM3, BCHE, UBE3C, FAM25A, ZFP91-CNTF, NOA1, PCDHB5, ATP6V0A4, BCL11B, KLKB1, DAGLA, SLFN12, CNIH2, S100A11, SH3TC2, SSR2, C8orf82, GCFC2, UBC, ZNF623, RBFOX1, GMPS,
PPP1R12C, KANSL2, OR11G2, TMEM259, CAPN14, TGFBI, UBE2C, CD22, ISYNA1, MEIOC, ATP10A, KCNB2, YPEL3, KIAA1328, SARNP, EIF2B1, TRIM16L, MRPL28, SNX11, FAM222A, CCDC179, GP9, DDX23, RABAC1, DGCR8,
NSA2, CLDN34, MARCHF11, FDXACB1, SPPL2C, TBC1D30, MRPS26, TMEM177, MKRN3, TMEM95, RNF31, OR5A2, MYLK3, SLC14A2, MLLT11, LYSMD3, FAM180A, IGLV5-52, CKMT2, ITPK1, NDRG1, ELOVL7, PRCC, SEZ6L, SERBP1,
MRPL42, MYH1, VPS11, SLC33A2, PRKCD, RXFP4, LGALS8, APH1B, SLC6A11, KBTBD8, AGAP1, IGLJ5, IQCJ-SCHIP1, OR1B1, MCRIP2, IL13RA2, TAF10, ERCC8, LYPLA1, TUBGCP3, SGMS2, RGS16, PRKCE, ASNSD1, HABP2,
RIOX1, STN1, PAG1, PVALB, CEND1, H2BC21, C16orf46, ELSPBP1, PTPRM, PRPF3, PRMT9, STXBP5, USP3, SLC33A1, LMNA, FGD6, USP19, HEXA, MFAP3L, CCDC33, TMEM14A, MRPL35, HMBS, STX10, FAM209A,
FKBP3, DONSON, MROH2B, UNC13C, CYSLTR2, IL17D, PLD3, UBE2U, KRTAP4-8, MYL9, FAM161A, TIMM8B, ZNF69, RPL29, ANAPC10, CAND2, PFKFB4, SPG11, PDXK, HEYL, OSCP1, TRAPPC3L, PCSK7, ANKMY1, APEX1,
FSBP, NDUFAF6, ZDHHC1, CDK5RAP1, ZNF383, ADAM29, CILK1, H2BC13, TSG101, PHF21B, CLLU1, HPN, FGL1, C12orf57, LRSAM1, OOEP, RYK, APCDD1L, TTK, LCE6A, TTLL9, GUCD1, CNOT11, ZNF843, MED16,
USP4, SORL1, TRAJ3, TMEM183A, NEK4, VEZT, SPTLC1, CDK10, OSBPL9, MARCHF3, TFCP2, CFAP68, VPS13D, STX2, USO1, PES1, HMG20B, EPCAM, ARL14EP, ATP6V1E1, NECTIN2, GPR148, CARD11, ZNF737, TLCD2,
RPP25, TLR8, SDR16C5, CHURC1, EYA2, TOMM20L, CBX2, PDYN, FRMPD2, MRPS12, SYNJ2, CABP4, RAB19, CUTC, PSIP1, RIC8A, LRRC46, AVPR1B, PPM1H, KIFC1, ALDH5A1, TENM2, KLHL33, GML, KRT76,
RPRD2, SOX11, OPN1LW, ADPRS, GATA2, PRNT, APP, HSPA1A, ANKRD30A, SERPINF1, SLC27A3, ZBTB7A, SLC7A11, DRP2, SLC35B4, ADAMTS12, TPH1, XPOT, SPOCK3, PAQR5, STX17, ANKH, ZGRF1, HRH4, ATP5F1EP2,
SLC26A3, CTSV, SLC39A4, RAB11FIP4, SGSM1, AEN, IRS4, ZFAND4, NASP, MLST8, KMT5C, SOD2, GTPBP4, ZNF879, EHHADH, PTCH2, GABARAPL1, OR1D5, TMEM181, FANCG, MRPL22, GOLGA5, PYGO2, PRUNE1, RAD17
